Organism: Homo sapiens
Source: Enrichr library BioCarta 2016
Set type: genes taking part in a curated pathway
Resource: http://cgap.nci.nih.gov/Pathways/BioCarta_Pathways

Genes (9):
- CREBBP (CREB binding lysine acetyltransferase)
- EP300 (EP300 lysine acetyltransferase)
- LPL (lipoprotein lipase)
- MED1 (mediator complex subunit 1)
- NCOA1 (nuclear receptor coactivator 1)
- NCOA2 (nuclear receptor coactivator 2)
- PPARG (peroxisome proliferator activated receptor gamma)
- PPARGC1A (PPARG coactivator 1 alpha)
- RXRA (retinoid X receptor alpha)

Gene set: Role of PPAR-gamma Coactivators in Obesity and Thermogenesis Homo sapiens h ppargPathway
